Organism: Homo sapiens
Source: Enrichr library DepMap WG CRISPR Screens Sanger CellLines 2019
Set type: genes whose CRISPR knockout reduces the fitness of a cancer cell line
Resource: https://depmap.org/

Genes (102):
- CAB39 (calcium binding protein 39)
- MBTPS1 (membrane bound transcription factor peptidase, site 1)
- EFR3A (EFR3 homolog A)
- CNOT1 (CCR4-NOT transcription complex subunit 1)
- MRPS5 (mitochondrial ribosomal protein S5)
- MCL1 (MCL1 apoptosis regulator, BCL2 family member)
- ZNF431 (zinc finger protein 431)
- CEP192 (centrosomal protein 192)
- SHC1 (SHC adaptor protein 1)
- LCE3D (late cornified envelope 3D)
- WRN (WRN RecQ like helicase)
- OLA1 (Obg like ATPase 1)
- CUL4A (cullin 4A)
- NHLRC2 (NHL repeat containing 2)
- MAD2L1BP (MAD2L1 binding protein)
- SEC63 (SEC63 protein translocation regulator)
- ACIN1 (apoptotic chromatin condensation inducer 1)
- ING3 (inhibitor of growth family member 3)
- PIK3CA (phosphatidylinositol-4,5-bisphosphate 3-kinase catalytic subunit alpha)
- KRTAP9-2 (keratin associated protein 9-2)
- UQCRH (ubiquinol-cytochrome c reductase hinge protein)
- DEFB129 (defensin beta 129)
- KRT86 (keratin 86)
- MPHOSPH6 (M-phase phosphoprotein 6)
- ATP5F1C (ATP synthase F1 subunit gamma)
- H2BC21 (H2B clustered histone 21)
- TRIM49 (tripartite motif containing 49)
- SSR2 (signal sequence receptor subunit 2)
- KDELR1 (KDEL endoplasmic reticulum protein retention receptor 1)
- AMY1B (amylase alpha 1B)
- RER1 (retention in endoplasmic reticulum sorting receptor 1)
- VPS16 (VPS16 core subunit of CORVET and HOPS complexes)
- CIT (citron rho-interacting serine/threonine kinase)
- CTDNEP1 (CTD nuclear envelope phosphatase 1)
- HSPD1 (heat shock protein family D (Hsp60) member 1)
- TYMS (thymidylate synthetase)
- CTNNB1 (catenin beta 1)
- DDX3X (DEAD-box helicase 3 X-linked)
- METTL17 (methyltransferase like 17)
- MBTPS2 (membrane bound transcription factor peptidase, site 2)
- RPL36AL (ribosomal protein L36a like)
- MRPL45 (mitochondrial ribosomal protein L45)
- H2AC20 (H2A clustered histone 20)
- PDCD5 (programmed cell death 5)
- RPL22L1 (ribosomal protein L22 like 1)
- ATP5PD (ATP synthase peripheral stalk subunit d)
- SNAP23 (synaptosome associated protein 23)
- CHCHD3 (coiled-coil-helix-coiled-coil-helix domain containing 3)
- DNAJC11 (DnaJ heat shock protein family (Hsp40) member C11)
- MRPL10 (mitochondrial ribosomal protein L10)
- GTF3C5 (general transcription factor IIIC subunit 5)
- PFDN1 (prefoldin subunit 1)
- RPS19BP1 (ribosomal protein S19 binding protein 1)
- MTRF1L (mitochondrial translation release factor 1 like)
- TTC7A (tetratricopeptide repeat domain 7A)
- ERGIC2 (ERGIC and golgi 2)
- XRN1 (5'-3' exoribonuclease 1)
- ZRSR2 (zinc finger CCCH-type, RNA binding motif and serine/arginine rich 2)
- TFAM (transcription factor A, mitochondrial)
- UQCRQ (ubiquinol-cytochrome c reductase complex III subunit VII)
- DEFB4A (defensin beta 4A)
- TIMM23 (translocase of inner mitochondrial membrane 23)
- IFNA21 (interferon alpha 21)
- DDX51 (DEAD-box helicase 51)
- ATP5PO (ATP synthase peripheral stalk subunit OSCP)
- ATP5PF (ATP synthase peripheral stalk subunit F6)
- IPO9 (importin 9)
- EIF4G1 (eukaryotic translation initiation factor 4 gamma 1)
- PELO (pelota mRNA surveillance and ribosome rescue factor)
- SLC25A5 (solute carrier family 25 member 5)
- SCAP (SREBF chaperone)
- SEC61B (SEC61 translocon subunit beta)
- TACC3 (transforming acidic coiled-coil containing protein 3)
- TFDP1 (transcription factor Dp-1)
- SHQ1 (SHQ1, H/ACA ribonucleoprotein assembly factor)
- TUBB4B (tubulin beta 4B class IVb)
- NACA (nascent polypeptide associated complex subunit alpha)
- BARD1 (BRCA1 associated RING domain 1)
- WDR55 (WD repeat domain 55)
- DCTN4 (dynactin subunit 4)
- EGFR (epidermal growth factor receptor)
- MIX23 (mitochondrial matrix import factor 23)
- CELSR2 (cadherin EGF LAG seven-pass G-type receptor 2)
- COQ4 (coenzyme Q4)
- ARMC10 (armadillo repeat containing 10)
- PTP4A1 (protein tyrosine phosphatase 4A1)
- MARCHF5 (membrane associated ring-CH-type finger 5)
- USP7 (ubiquitin specific peptidase 7)
- NDC1 (NDC1 transmembrane nucleoporin)
- MIS18BP1 (MIS18 binding protein 1)
- VPS35 (VPS35 retromer complex component)
- IER3IP1 (immediate early response 3 interacting protein 1)
- STX4 (syntaxin 4)
- DCLRE1B (DNA cross-link repair 1B)
- TMSB15A (thymosin beta 15A)
- MRGBP (MRG domain binding protein)
- HEPN1 (hepatocellular carcinoma, down-regulated 1)
- RRAGA (Ras related GTP binding A)
- YAP1 (Yes1 associated transcriptional regulator)
- NCKAP5L (NCK associated protein 5 like)
- TTC19 (tetratricopeptide repeat domain 19)
- RTEL1 (regulator of telomere elongation helicase 1)

Gene list: IM95
